GO term: regulation of male mating behavior
Species: Danio rerio
Database: Gene Ontology annotations
Description: Any process that modulates the frequency, rate or extent of male mating behavior.
Identifier: GO:1902435
Parent terms: is a regulation of behavior; is a regulation of reproductive process
Regulates: regulates male mating behavior
Aspect: biological process
Evidence codes: IMP mutant phenotype

Genes annotated directly (1):
- or55d1 (odorant receptor, family 55, subfamily D, member 1): acts upstream of or within, IMP PMID:27239939
